Organism: Homo sapiens
Source: Harmonizome dataset TargetScan Predicted Nonconserved microRNA Targets
Set type: microRNA
Association: target gene-microRNA associations predicted using nonconserved miRNA seed sequences
Measurement: association by computational motif search

Genes (422):
DNAJA3, NEBL, SFT2D2, FBXO28, SLA, ZSCAN25, RUFY3, CTSS, KLK7, FLVCR2, TCP11L2, CLEC2B, ZP1, ZSWIM2, FOSL1, SRSF11, TSPAN13, MARCHF7, SPIDR, DEUP1, GSK3B, PCDHB4, NACC2, TADA1, NOX5,
NOP58, KALRN, APOBEC3G, TMEM106B, KCNH8, ELOVL5, PLXND1, FERMT1, HKDC1, HHEX, ZNF140, TMEM14C, RPUSD3, KLHDC9, UGT8, B3GALNT1, BORCS7, MORC3, WDHD1, GBP6, NCAM1, CCDC34, ANKRD13C, ST3GAL4, NHSL1,
UTY, EOMES, CLDN12, CKAP2L, COL14A1, KDM1B, DMRT2, IKBIP, NREP, ESYT3, PTGIR, ABCD4, CDC42, TUBB1, H2AZ2, SNF8, PAG1, ZNF34, OTX1, LANCL3, DISC1, AKAP8L, SCN5A, CDIN1, CHN2,
THAP2, TPP2, PTHLH, LCE1A, SHOC2, NAAA, SLC46A1, L3MBTL1, DIAPH1, FAM170A, UTRN, TSFM, TPX2, LIPA, SMU1, LARP4B, NSD2, CCDC47, DDX52, ZNF22-AS1, PRSS12, LINC03040, PRDM2, MEDAG, LSM14B,
TCHP, ZNF462, SH3RF1, LILRB2, GRAMD2B, CHUK, PLCG1, SLC39A4, CXCL5, TBC1D9B, NAT1, NEXN, HPCAL4, ZNF117, GM2A, ARLN, C5, KIR2DL4, MLX, RBM8A, UBE2E2, MIS18BP1, NME9, ZNF75A, ZNF107,
CELF4, GLYAT, CARD18, FRMD3, MARCHF1, ACOT7, PPP2R5A, ZNF483, ICE2, CPLANE1, ZNF468, HERC4, DOCK7, CDK2AP1, POU4F1, SFRP1, SPRYD4, RNF207, CTCFL, CTSV, KRIT1, ZHX3, DLG3, RNF180, SEC24A,
ZNF479, ZNF765, NPL, DYRK3, ANAPC13, TTC8, PABIR3, EXTL2, MRPL58, PPME1, SLC15A2, LCA5, PHLDB2, WDR36, PTPRQ, MCOLN3, ABCB10, DCC, DDX60L, EYA1, CYP26B1, ZNF737, SLC5A3, PDZRN4, KIAA1217,
GET1, GABPB1, NAALADL2, HEPACAM2, CAAP1, GOLGA6L6, SP100, FUBP3, IRAK4, GOLGA6L1, DCUN1D2, EFNA4, ZNF780B, GLOD5, ORC4, C1QTNF2, PCDH1, BBS7, STK26, ZNF614, SLC6A1, TOR1AIP2, NDUFS1, MT1F, FNDC3A,
RTN1, PTGES, ZFP82, DMAC1, CYP3A5, NEDD1, KCNJ13, APOBEC4, XKR4, SPOPL, G6PC2, UCMA, LOC643802, SLCO2A1, RPP30, OPHN1, ZNF28, UBXN10, POM121, TAOK1, ZNF732, SPART, ARAP2, FKBP5, SESTD1,
SHF, KIF23, PM20D2, UBE2G2, ITGB4, MPZ, OARD1, RAG2, NCAPG, ULBP1, GABRG2, GAL, MMD, TRIM36, KCNG3, ENPP6, PLEKHG4B, POM121C, ZNF782, ZNF177, CD209, PDP2, UCK1, GJB4, ERBIN,
SIGLEC9, RBL1, ENDOU, DNAJC25, SLC35E1, ZNF559-ZNF177, PDX1, PAH, CYP26A1, MAGI1, NUTM2D, SELENOI, AMER2, NFIB, PSIP1, MED23, PTP4A2, ABRAXAS1, LIG3, TSPAN6, CNDP1, ZNF676, STAT1, HLF, MTRR,
ZNF675, OSBPL1A, GLIPR2, TMEM212, LY6K, ANK2, SULT2A1, GIN1, CRIPAK, H3-5, FHL5, IL7, GIMAP8, PAK3, WSB1, ATG13, PTPRJ, GAD1, NDFIP2, NHERF2, PITPNB, HOXA10, MCHR2, NKX3-1, SLC12A3,
MAOA, RAB4A, NUP188, ABHD10, ORC2, TJP2, EPS15, ZNF98, IGF2BP2, IL6ST, SGCG, TIRAP, ALDH3B2, FTO, GPR137C, LRRC58, DCUN1D4, KANSL1L, FOXG1, CD83, ZNF746, ZNF701, UQCRB, ZNF492, FBXL7,
PURA, RPL30, SPZ1, MIPOL1, SRPRA, MOGS, ADPRH, GINS4, INIP, ZNF302, TTLL4, MCMDC2, C9orf40, PCYT1B, HTRA4, POLR1D, ENC1, DMXL2, HPS3, ZNF266, SKAP1, HMOX1, GDAP2, NCAPG2, ZNF324B,
MYH10, POLR2K, KLHDC10, ANGPTL1, ZNF716, INSM2, SLC6A20, AKR1C2, ATP10D, RNF170, MKRN2, BMS1, DNM3, TP63, SACM1L, USP2, HBEGF, B3GNT5, IMPG1, NECAB1, RCN2, PGM2L1, CDH6, SORCS1, SKIC3,
ZNF208, ABCB8, PTGER3, BCL7A, ZNF254, COX11, VAMP7, GNA14, SFTPB, ZNF813, CT45A5, PLEK2, ZNF577, CYTIP, TIA1, ZBTB7A, MTRNR2L8, GAPT, SCN3B, EIF4G3, KHDRBS1, FRYL, RNF183, PATE2, CARNS1,
GREB1, MCTP2, ALPK1, SLC7A6, NME5, ADAM2, TRMT13, RTL8B, DIPK2B, CDKN2B, ANAPC1, SLC16A1, CRHBP, FCHO2, KRTAP4-12, RAB29, NRG4, DDX60, TCF12, TSBP1, CZIB, SLC35A5

Set: hsa-miR-4464
Link: http://www.targetscan.org/cgi-bin/targetscan/vert_70/targetscan.cgi?mirg=hsa-miR-4464
